Phenotype: abnormal protein localization to plasma membrane
Species: Schizosaccharomyces pombe
Database: PomBase single-locus phenotype annotations
Description: A cell phenotype observed in which the localization of a protein to the plasma membrane is abnormal.
Identifier: FYPO:0004838
Synonyms: abnormal protein localisation to plasma membrane; abnormal protein localization in plasma membrane; abnormal protein localization to cell membrane
Parent terms: is a abnormal protein localization
Child terms with annotated genes: abnormal protein localization to plasma membrane during vegetative growth (51); abolished protein localization to plasma membrane, with protein mislocalized to cytoplasm, during glucose starvation (4); abnormal protein localization to shmoo tip membrane (7)

Genes whose perturbation gives this phenotype (1):
- ste7 (meiosis specific arrestin family membrane adaptor Ste7): sms1-LBM (amino_acid_mutation, Not assayed or wild type, microscopy) PMID:41844616

Further genes annotated to more specific terms (61):
- any1 (arrestin-related substrate adaptor Any1)
- apl2 (AP-1 adaptor complex beta subunit Apl2)
- apl4 (AP-1 complex subunit gamma)
- apm1 (AP-1 complex subunit mu)
- bch1 (ChAPs family protein)
- blt1 (ubiquitin domain-like protein Blt1)
- byr2 (MAP kinase kinase kinase Byr2)
- cat1 (plasma membrane arginine/lysine amino acid transmembrane transporter Cat1)
- cdc15 (F-BAR domain protein Cdc15)
- cdc42 (Rho family GTPase Cdc42)
- css1 (inositol phosphosphingolipid phospholipase C Css1)
- ctr4 (Cu(2+) transporter complex subunit Ctr4)
- ctr5 (Cu transporter complex subunit Ctr5)
- dni1 (tetraspan protein, claudin Dni1)
- dni2 (claudin-like protein Dni2)
- duc1 (protein duc1)
- efr3 (protein efr3)
- end4 (clathrin adaptor End4)
- erg2 (C-8 sterol isomerase Erg2)
- erg4 (C-24(28) sterol reductase Erg4)
- erg5 (C-22 sterol desaturase Erg5)
- erg6 (sterol 24-C-methyltransferase Erg6)
- fus1 (formin Fus1)
- gad8 (serine/threonine protein kinase (AGC family) Gad8)
- gtr1 (Gtr1/RagA G protein Gtr1)
- gtr2 (RagC/D GTPase Gtr2)
- iml1 (GATOR1-SEACIT GTPase activating complex subunit Iml1)
- imt1 (inositol phosphorylceramide mannosyltransferase activity Imt1)
- imt2 (mannosyltransferase Imt2)
- imt3 (mannosyltransferase Imt3)
- its3 (1-phosphatidylinositol-4-phosphate 5-kinase)
- ksg1 (serine/threonine protein kinase Ksg1)
- lam2 (guanyl-nucleotide exchange factor Lam2)
- mac1 (protein Mac1)
- mam2 (pheromone p-factor receptor Mam2)
- map3 (pheromone M-factor receptor Map3)
- mid1 (anillin-related medial ring protein Mid1)
- myo52 (myosin type V)
- npr2 (Npr2/3 complex subunit Npr2)
- npr3 (Npr2/3 complex subunit Npr3)
- nse6 (Smc5-6 complex non-SMC subunit Nse6)
- opy1 (protein opy1)
- pik1 (1-phosphatidylinositol 4-kinase Pik1)
- pka1 (cAMP-dependent protein kinase catalytic subunit Pka1)
- pom1 (DYRK family cell polarity protein kinase Pom1)
- pps1 (CDP-diacylglycerol-serine O-phosphatidyltransferase Pps1)
- pub1 (HECT-type ubiquitin-protein ligase E3 Pub1)
- ras1 (GTPase Ras1)
- rga7 (Rho-type GTPase-activating protein Rga7)
- rgs1 (G-protein-signaling regulator Rgs1)
- rho1 (Rho family GTPase Rho1)
- ric1 (Rab-specific(Ryh1/Ypt6) Ric1-Rgp1 guanyl-nucleotide exchange factor subunit Ric1/Sat4)
- ryh1 (Rab family GTPase Ryh1)
- sec3 (exocyst complex subunit Sec3)
- spo9 (ER farnesyl pyrophosphate synthetase Erg20)
- ste20 (target of rapamycin complex 2 subunit ste20)
- tcb1 (tricalbin, C2 domain protein (phospholipid binding) ER-plasma membrane tethering protein Tcb1)
- tcb3 (tricalbin)
- tea4 (tip elongation aberrant protein Tea4)
- tor1 (TORC2 serine/threonine protein kinase Tor1)
- vas2 (AP-1 complex subunit sigma)
